Organism: Mus musculus
Source: miEAA, miRPathDB GO Biological process mature

microRNAs (5):
mmu-miR-100-3p, mmu-miR-128-3p, mmu-miR-186-5p, mmu-miR-203-3p, mmu-miR-7085-3p

microRNA set: alternative mRNA splicing via spliceosome
